Phenotype: RNA accumulation: decreased
Species: Nakaseomyces glabratus CBS 138
Database: Candida Genome Database phenotype annotations
Description: Abundance of a specified RNA or class of RNAs.

Genes whose perturbation gives this phenotype (24):
- ADA3: repressible, haploid, classical genetics PMID:39028831
- AMT1: unspecified, haploid, classical genetics PMID:8370529
- AP1: null, haploid, classical genetics, 0.4 mM H2O2 PMID:21156173
- CNA1: null, haploid, classical genetics PMID:37943042
- CNB1 (calcineurin regulatory subunit B): null, haploid, classical genetics, normal transcriptional upregulation of YPS1 was decreased in the slt2 mutant after 42 degree C tempe PMID:21501380; null, haploid, classical genetics PMID:41428773
- CRZ1 (DNA-binding transcription factor CRZ1): null, haploid, classical genetics, normal transcriptional upregulation of YPS1 was decreased in the slt2 mutant after 42 degree C tempe PMID:21501380
- ERG6 (sterol 24-C-methyltransferase): null, haploid, classical genetics, fails to induce PDR12 in response to propionic acid PMID:39452621
- GAL11A (GAL11A): null, haploid, classical genetics, expression of the drug efflux pump gene CDR2 is stimulated by xenobiotics in a Gal11Ap-dependent man PMID:18385733
- GCN2 (serine/threonine-protein kinase GCN2): null, haploid, classical genetics, lacks upregulation of GCN4 in response to stress PMID:40677213
- HAP1B: null, haploid, classical genetics, under treatment with fluconazole, fails to induce ERG genes under FLC treatment PMID:39440948
- ISC1 (inositol phosphosphingolipid phospholipase): null, haploid, classical genetics PMID:42713239
- PDR1 (drug-responsive transcription factor PDR1): null, haploid, classical genetics PMID:18385733; null, haploid, classical genetics, luciferase assay PMID:21131438; null, haploid, classical genetics, expression of the drug efflux pump gene CDR2 is stimulated by xenobiotics in a Pdr1p-dependent manne PMID:18385733
- PHO2 (Pho2p): null, haploid, classical genetics PMID:19332882
- PHO4 (phosphate-sensing transcription factor PHO4): null, haploid, classical genetics, phosphate starvation conditions - inducing condition PMID:19332882
- PHO81 (Pho81p): null, haploid, classical genetics PMID:19332882; null, haploid, classical genetics, phosphate starvation conditions (inducing) PMID:19332882
- SGF73 (deubiquitination module subunit SGF73): null, haploid, classical genetics PMID:37844959
- SKN7 (kinase-regulated stress-responsive transcription factor SKN7): null, haploid, classical genetics, 0.4 mM H2O2 PMID:21156173
- SLT2 (mitogen-activated serine/threonine-protein kinase SLT2): null, haploid, classical genetics, normal transcriptional upregulation of YPS1 was decreased in the slt2 mutant after 42 degree C tempe PMID:21501380
- SNF2 (SWI/SNF catalytic subunit SNF2): repressible, haploid, classical genetics PMID:39028831
- SPT7 (SAGA histone acetyltransferase complex subunit SPT7): repressible, haploid, classical genetics PMID:39028831
- STE12: null, haploid, classical genetics PMID:39475321
- TEC1 (Tec1p): null, haploid, classical genetics PMID:39475321
- TPS2 (trehalose-phosphatase TPS2): null, haploid, classical genetics, in the presence of 20 ug/ml fluconazole PMID:39853120
- UBP10 (ubiquitin-specific protease UBP10): null, haploid, classical genetics, under basal growth conditions PMID:41481127
